intracellular receptor signaling pathway
Dictyostelium discoideum, Gene Ontology annotations

The series of molecular signals initiated by a ligand binding to a receptor located within a cell.

Identifier: GO:0030522
Synonyms: intracellular receptor mediated signaling pathway; intracellular receptor-mediated signaling pathway; intracellular receptor-mediated signalling pathway
Parent terms: is a intracellular signal transduction
Aspect: biological process
Evidence codes: IEA electronic annotation

Genes annotated directly (1):
- DDB_G0290947 (hypothetical protein): involved in, IEA
